Organism: Homo sapiens
Source: ChEA3 tissue library, skin
Content: genes co-expressed with the factor in samples of this tissue

Co-expressed genes (300):
SLC39A4, BRICD5, AC027612.6, SLCO1A2, NDUFA3, C12orf43, P2RX5-TAX1BP3, SCNM1, SNRNP35, IFT22, NDUFA13, BCAS4, TRAPPC2L, POLD4, CCDC24, APBA3, METTL21EP, AC016739.2, SLIRP, QTGAL, UQCR10, CMTM7, POLR2L, AC011933.2, FAM86DP,
RPL10AP5, MRPL20, NDUFA7, CEP89, C19orf47, TMEM120B, ZNF3, NDUFA1, DPH1, UBOX5, UQCRQ, MTCO1P2, FIBP, SDHAF2, NDUFB2, COX14, SLC27A5, MRPL52, MRPL51, MRPL27, EMG1, FAAP20, CATSPERH, SURF2, CHRNE,
LETM2, RP11-96L14.7, RP11-277B15.1, THAP12P9, TMEM223, CNPY2, PTGDR2, NDUFAF3, GCNT3, SERF1A, EIF2S2P4, UQCC2, MIEN1, A1BG, RPL12P12, NDUFA2, USE1, NUTF2, SSX5, SMIM12, AARSD1, NDUFS5, RPL12P35, LAMTOR2, NABP2,
KNOP1, BEGAIN, BOLA3, SMIM2, STX8, NMNAT1, ID3, NUDT22, RPL13P, POLR2I, NDUFS8, ANKRD19P, RP11-382N13.1, ZNF576, POLR2J4, POLR3K, PSMB6, PSMD9, BOLA2, RPSAP17, NDUFS6, LRTOMT, NOP10, AKIP1, RFTN1P1,
MRPL36, SPACA6, UBL5, TRAPPC5, PHKG1, COA4, ATOX1, OPA3, MRPS7, POLR2J, MEA1, GYG2P1, HSCB, WDR83, AK1, MTCO2P12, RPL36A-HNRNPH2, ARL5C, NEDD8, MRPS16, POLR2F, CASP16P, SPRYD4, SNRPG, ADSL,
TEN1-CDK3, HMGB1P39, SNRPD1, NKIRAS2, TXNDC17, SYT5, SMDT1, MPI, UFD1, RPL21P122, ROMO1, MEAK7, C19orf25, MRPL57, MRPS11, MMP24, LLPH, RPL13AP3, HINFP, ST3GAL2, CUTA, RAD9A, ATG10, AAMDC, MRPL33,
TAF10, MTND1P8, LINC03042, PNKD, RPL12P19, PSPN, MYCBPAP, MRPS17, TMEM239, FBXL12, NAA38, RPL12P10, SLC38A7, ZP3, PHKG2, LAMTOR1, ACOT9, EXOG, SCO2, MXD3, RP11-286N22.8, SDHAF4, TMEM258, SERF1B, OST4,
P2RY11, ABHD1, FAM43A, RP11-331G2.6, AP5S1, CISD3, CINP, RP11-542C16.2, QPCTL, MED18, RP11-345J4.5, DFFA, RPL23AP74, ALKBH4, TMEM106A, RP11-44D5.1, NTMT1, SH2D7, EIF2S2P2, NAIF1, CATSPER2P1, RP3-507I15.1, ISG20L2, SPATA33, SVOP,
NOP16, RPL10AP6, NR1I3, FOXH1, METTL22, WDR55, LYRM4, HSD17B1, CRYBB2P1, MRPS24, ABCB9, SEM1, MRPL53, ZFR2, GALT, COPS6, TIMM22, STAG3L2, SERF2, B9D1, ELOC, CTC-479C5.12, IQCC, PDZD11, TSLIG1,
ATP6V0E1, DDX51, NME6, DDTL, POLM, RP11-50D9.1, PSMB7, TMEM216, ABHD11, ZNF500, PRAM1, SCN8A, LDLRAD2, MRPL48, RPS19P1, B3GNT4, EIF3I, AB019441.29, PAAF1, TSLIG3C, HERC4, MESD, NELFA, ZNHIT1, DECR2,
RP11-435I10.4, LRRC8E, SCIMP, WDR83OS, CLCN2, POLR3H, ARHGAP8, BAIAP3, CTC-260F20.3, FAH, METTL2A, THTPA, ORAI2, VWCE, RPL30P14, CHCHD5, IRGM, FNBP1P1, SMAGP, BDNF, HYPK, DPF2, ADGRD2, RPL12P32, PROSER3,
ZNF579, DGCR6, AC012454.4, LA16C-431H6.6, C15orf40, AGMAT, PSMC5, ABCC6, WDR97, MTND2P12, DLEC1, FGF5, RPL12P14, ELOB, AGTRAP, CTD-2192J16.15, TANGO2, SMIM29, RPL3P7, CTU1, SCAMP3, ACY1, ATP5PF, TMEM266, CTC-543D15.1

Transcription factor: ZNF526 (zinc finger protein 526)
